Organism: Homo sapiens
Source: Orphanet rare diseases and associated genes

Associated genes (1):
- CYP7B1 (cytochrome P450 family 7 subfamily B member 1): disease-causing germline mutation(s), PMID:9802883

Disease: Congenital bile acid synthesis defect type 3
Congenital bile acid synthesis defect type 3 (BAS defect type 3) is a severe anomaly of bile acid synthesis characterized by severe neonatal cholestatic liver disease.
Identifier: ORPHA:79302
Parent terms: is a Congenital bile acid synthesis defect
